Organism: Canis lupus familiaris
Source: Gene Ontology annotations
Aspect: molecular function
Evidence codes: IBA biological aspect of ancestor; IEA electronic annotation

Genes annotated directly (1):
- ASNS: enables, IEA; IBA

GO term: asparagine synthase (glutamine-hydrolyzing) activity
Catalysis of the reaction: ATP + L-aspartate + L-glutamine = AMP + diphosphate + L-asparagine + L-glutamate.
Identifier: GO:0004066
Parent terms: is a carbon-nitrogen ligase activity, with glutamine as amido-N-donor
